WAY-306995
Homo sapiens, Probes & Drugs

Targets (4):
- AMPC: biochemical pActivity 5.55
- NCOR2 (nuclear receptor corepressor 2): biochemical pActivity 6.1
- NR2E3 (nuclear receptor subfamily 2 group E member 3): biochemical pActivity 5.98
- PPARG (peroxisome proliferator activated receptor gamma): biochemical pActivity 6.1
